Organism: Homo sapiens
Source: ChEA3 tissue library, muscle
Content: genes co-expressed with the factor in samples of this tissue

Co-expressed genes (300):
RNASE4, TSTD3P, ANG, PIGBOS1, TMEM128, BBOF1, CHMP4A, RPL23AP1, ZNF23, RP11-756A22.7, MDP1, MED8, SRP54-AS1, MRPL36, RPL32P9, CH17-13I23.3, TZMP1, MED27, NBDY, CCPG1, UBXN8, C3orf38, POLR1H, DNAAF4, COX7A2L,
GABARAP, MED4, LINC03124, ZNF57, TMEM258, CCDC146, RP11-111F5.5, LSM1, TMEM256, FAM86EP, TAF12, PRPF18, TMEM35B, RBM4B, UCHL3, SEC22B, KLRA1P, SLC50A1, ERVK3-1, SMIM26, CBY1, RP13-512J5.1, JKAMP, SRA1, UBE2L3,
ZNF816, AP003419.11, NBEAP3, RPL23AP65, ZCCHC17, RPL23AP74, RP1-283E3.4, PAQR7, RPS21P4, RPL32P29, NUPR2, ZNF883, ITLN2, MYG1, ATE1OSP, ZNF761, SCAMP1, GOLGA8M, PTMAP5, RP11-464D20.2, C16orf46, STARD5, SKIC8, ERCC8, RP11-1223D19.1,
SYNJ2BP-COX16, RP11-295P9.13, EEF2KMT, RP11-266K4.1, ERICH2, CIBAR1, OR7E38P, TMEM18, RP11-108M9.5, PSMA2P3, CFAP300, GPAA1P2, RP11-453E17.3, RPS18P9, ZNF322, AC108938.5, DGUOK, MICE, RP11-330M2.4, RP3-370M22.8, AC007272.3, RP11-134G8.6, IK, RP3-391O22.3, RP11-89K11.1,
PCED1B, UFC1, RP11-727A23.1, ZSCAN32, TIMM9, CENPBD1P, LY96, IFT70B, TEN1, ULK4P2, KIF9, REP15, AC007228.8, RP11-145E5.5, ANXA2R, GPN1, AC092651.1, AC009120.3, RSRC1, MIPEPP3, FRG1CP, CFAP36, AMY1B, L3HYPDH, NRBF2,
TMEM14A, AC145212.1, GS1-259H13.13, ATG101, CH17-472G23.2, ZNF337, FAM187A, CDC40, SUGT1P3, UPK1A, YAE1, ZCCHC7, RP11-382B18.5, RIOX1, DTWD1, RPL23AP51, CELF6, FAM86C1P, TYW3, IFT43, ABC14-864958H18.2, LRRC75A, ZFP90, CCL27, RP4-614O4.11,
TMED6, RPS27L, CTD-2313N18.7, JRKL, RAMAC, EXO5, NKAPP1, RP11-763B22.3, AC005779.2, ACMSD, GJA9, DEFB109D, NME2P1, DERL2, SULT1A3, CASP1, PFN1P4, RP4-777O23.3, RP11-113D6.10, RP11-43F13.1, NIFK, TCP10L, DPY30, SHQ1, AGA,
IFITM4P, DUXAP8, FBXL13, SMURF2P1, CTD-2547E10.6, RP11-77K12.5, ATP6V0E1, HLA-J, STAM, IFT70A, NUCB2, RXYLT1, DEFB131A, CALHM6, UBE2Q2P16, PSMB3, TMA7, RPSAP41, AC016582.2, PSMA2, SLC25A51, CDK7, PPP1R2P6, DEFB109B, KTI12,
RP11-6B6.3, CBR3, TMEM260, DAD1, OSCP1, SEC62, ARL3, RP11-55J15.2, SNAP23, MED31, MISFA, RP11-697N18.3, CDK3, RP11-248C1.3, RP11-475I24.9, EAPP, NUP37, TMEM254, XX-FW81066F1.2, CSNK1G1, THUMPD3, RP5-937E21.8, SLC35A1, CFAP96, PSPC1P1,
LRRC74BNL, CENPS, OSTC, AC144568.4, RP11-369J21.13, PFN1P8, ALG5, C8orf48, ERICH6, TEX12, TEX21P, DUSP11, DENND10, RP11-403I13.4, TP53TG3D, CDIPTOSP, RP11-119D9.4, FAM25BP, CSPG4P5, SLC66A1LP, UBE2Q2P6, PDZK1P1, CTTNBP2NL, AC010547.9, RP3-461F17.3,
PSMG2, GLUD1P6, RP11-81A22.5, CSTA, PPP1R2P1, GIMD1, MRPS6, FANK1, FRG1JP, OR7E101P, CD99P1, AL365273.1, FAM86HP, COMMD6, CFAP99, RP11-262H14.11, RP11-848G14.2, ZNF267, REG3A, UOX, SRD5A3, CCDC196, GS1-600G8.4, ESRRAP2, TMEM267,
AC090958.5, ZNF550, LRIF1, NME2, CPLX3, ENPP7P4, MRPL35P3, CEACAM20, RP11-343C2.7, TMEM247, LMAN1L, RP11-508N22.9, ZNF969P, IMPA1P1, AC025263.3, PFN1P3, KIZ, PGBD4P3, PTCHD3P1, HSD3B1, LA16C-306E5.2, RP11-903H12.5, LMO7DN, RP11-343C2.9, AL592183.1

Transcription factor: ZNF404 (zinc finger protein 404)
